Organism: Homo sapiens
Source: CellMarker 2.0
Tissue: Bladder
Condition: Muscle-invasive bladder cancer

Marker genes (1):
- HNF1A (HNF1 homeobox A): reported as TCF1; experiment (PMID 35145509)

Cell type: Naive cell, Bladder, Muscle-invasive bladder cancer
Papers: Molecular, Immunological, and Clinical Features Associated With Lymphoid Neogenesis in Muscle Invasive Bladder Cancer. Frontiers in immunology 2022 (PMID 35145509)
